GO term: cellular response to molecule of bacterial origin
Species: Danio rerio
Database: Gene Ontology annotations
Description: Any process that results in a change in state or activity of a cell (in terms of movement, secretion, enzyme production, gene expression, etc.) as a result of a stimulus by molecules of bacterial origin such as peptides derived from bacterial flagellin.
Identifier: GO:0071219
Synonyms: cellular response to bacteria associated molecule; cellular response to bacterial associated molecule; cellular response to bacterium associated molecule
Parent terms: is a response to molecule of bacterial origin; is a cellular response to biotic stimulus
Child terms with annotated genes: cellular response to bacterial lipoprotein (2); cellular response to lipopolysaccharide (16)
Aspect: biological process
Evidence codes: IDA direct assay

Genes annotated directly (3):
- il1b (interleukin 1, beta): acts upstream of or within, IDA (has input ribosomal RNA) PMID:31900206
- cxcl8a (C-X-C motif chemokine ligand 8a): acts upstream of or within, IDA (has input ribosomal RNA) PMID:31900206
- psmb9a (proteasome 20S subunit beta 9a): acts upstream of or within, IDA (has input ribosomal RNA) PMID:31900206

Further genes annotated to more specific terms (16):
acod1, irak3, ldlra, il17d, il17c, tet3, cxcl8b.1, tet1, tlr4al, cst14b.1, cst14a.1, tlr4ba, shpk, irak1, traf6, tlr4bb
